Organism: Mus musculus
Source: Gene Ontology annotations
Aspect: biological process
Evidence codes: IDA direct assay; IMP mutant phenotype; ISO sequence orthology

Genes annotated directly (4):
- Angpt1 (angiopoietin 1): involved in, ISO
- Chrna3 (cholinergic receptor, nicotinic, alpha polypeptide 3): acts upstream of or within, IMP (occurs in neuron; occurs in superior cervical ganglion) PMID:16162937
- Pdgfc (platelet-derived growth factor, C polypeptide): acts upstream of or within, IDA PMID:10806482
- Prlr (prolactin receptor): involved in, ISO

GO term: activation of transmembrane receptor protein tyrosine kinase activity
Any process that initiates the activity of the inactive transmembrane receptor protein tyrosine kinase activity.
Identifier: GO:0007171
Parent terms: is a activation of protein kinase activity; is a protein-containing complex assembly; part of cell surface receptor protein tyrosine kinase signaling pathway
